# ZFP41 (ZFP41 zinc finger protein)

Organism: Homo sapiens
Source: ChEA3, Enrichr query co-occurrence library
Content: the 300 genes that most often appear with the factor in gene lists submitted for enrichment analysis

Co-occurring genes (299):
NCOA3, LRIG1, FANCA, HOOK2, PTP4A3, CELSR1, PXDN, CHD6, AURKB, BHLHE40, EGR1, PDPK1, HHAT, PIGU, DPYSL2, PLEC, CACNA1A, TRAF3, CDKN1A, CHEK2, LY6E, PLPPR3, POLR1B, TINAGL1, DDIT4,
POPDC1, MRTFA, PRKCSH, HOOK1, FZD9, CTDSP2, PITRM1, DNPEP, POLR1G, DLEC1, CCND1, UHRF1, SOX4, PKN1, RRM2, BCL2L11, PRNP, LTBP4, SOCS3, NOTCH1, COL18A1, JRK, EFNA2, MYC, NFIX,
ZC3H3, FEM1C, MCF2L, COL4A2, NDRG1, GDF15, ARRDC3, TXNIP, NUP210, HYAL1, SRCAP, ST6GAL1, SMIM29, SBK1, GC, FADS1, ZFP36L1, CDCA7, C1D, AGRN, SERPINB8, NCOR2, B3GNT2, ST3GAL1, SLC2A1,
NFIB, DUSP4, SLC29A1, GPSM1, SORL1, CCND2, FOS, FIGNL1, BIRC5, ITM2C, NPPC, ZFHX3, CBX2, MCM6, STMN1, DNMT3A, SLC7A5, DUSP12, TBC1D16, SMAD3, H1-0, BTG2, GRB10, TOP2A, NOL3,
LMNB1, NAV1, PLXNA2, SOCS2, TONSL, DDR2, NAV2, DAB2IP, ABCB1, NEURL1, KDM6B, DNMT1, BAHCC1, PSAT1, THBS1, DUSP6, MCM5, FBF1, FSCN1, MEST, SQLE, MKI67, PALM, VASH1, TCF7L2,
GPC1, JUN, TNRC18, PGF, ZMIZ1, PMEPA1, PIK3R3, NAPSA, NUAK1, PBK, KIFC2, SOAT2, COL5A1, SOX12, MLF2, FGFR1, KHSRP, SCRIB, DDOST, PDGFA, ANK1, IRF1, RECQL4, NR5A1, MCM7,
CEMIP2, GSE1, ATF3, KCTD15, PLK1, CCNF, FLNB, ITPR1, MTSS1, ANGPTL4, NFIA, CCNE2, LDHA, PDXK, PATZ1, NT5DC2, SULF1, IGFBP5, VEGFA, MAD1L1, RHOU, PCDHB16, FASN, NES, LOXL2,
SSBP3, BRCA1, TRIO, FBXO32, AHNAK, MARCKSL1, PLXNA1, ARL4C, SLCO4A1, IQCE, IER5L, PGAP3, METRN, NOTCH3, LGALSL, NR4A1, CIRBP, NECTIN1, COLEC11, APOE, CERS4, ATXN1, FOXP4, CDC25B, ASF1B,
SLURP1, EPHB3, SGK3, ATP2B4, UBE2T, COL1A1, TRIB1, PTPRS, NOL6, CDK6, TTYH3, DCHS1, HMGB2, CDC6, IGFBP4, ECE1, EEIG1, IRS2, E2F7, ESPL1, NREP, GADD45B, GLI2, FZD7, HECA,
SORCS2, ARRDC4, PRC1, TEF, PLXNB2, VIM, ID1, CHD7, IGF1R, CADM1, RAP1GAP2, HES6, BMF, VSIG2, LPAR1, NFIC, SOX11, EGLN3, F2R, BCL6, NEURL1B, AGAP1, NRARP, KLF4, HOOK3,
LYNX1, RPS6KA2, FKBP5, THEM6, HDAC4, PRDM16, FOXP1, TPM1, ID2, PFKP, TSC22D1, IGF2R, DDAH2, ETV5, TRAF4, RARA, PBX1, H6PD, HIP1, PRKCA, SLC16A3, ZHX2, ATAD2, MYBL2, NFATC1,
ITGA6, MELTF, ADGRL1, TOP1MT, KLF10, GTSE1, VDR, TIAM1, TGIF1, ARHGAP39, NGFR, RXRA, BCL2, COL27A1, EZH2, KMT2B, JADE2, HIC1, RCOR2, FBRSL1, PARP10, CXCR4, PBX3, TRIB3
